Organism: Rattus norvegicus
Source: miEAA, miRWalk GO mature

microRNAs (2):
- rno-miR-124-3p
- rno-miR-29b-3p

microRNA set: GO0045807 positive regulation of endocytosis
